Pulmonary artery aneurysm
Homo sapiens, Human Phenotype Ontology gene annotations

An aneurysm (severe localized balloon-like outward bulging) in the pulmonary artery.

Identifier: HP:0004937
Parent terms: is a Pulmonary artery dilatation

Genes with this phenotype in their diseases (7):
- POLR1A (RNA polymerase I subunit A): acrofacial dysostosis Cincinnati type (OMIM:616462, 1/1)
- TGFBR2 (transforming growth factor beta receptor 2): Loeys-Dietz syndrome 2 (OMIM:610168, 6/51)
- TGFBR1 (transforming growth factor beta receptor 1): Loeys-Dietz syndrome 1 (OMIM:609192, 5/8)
- COL5A1 (collagen type V alpha 1 chain): Multifocal Fibromuscular Dysplasia (OMIM:619329, 1/4)
- BGN (biglycan): Meester-Loeys syndrome (OMIM:300989, 1/15)
- EFEMP2 (EGF-like fibulin extracellular matrix protein 2): cutis laxa, autosomal recessive, type 1B (OMIM:614437)
- IPO8 (importin 8): VISS syndrome (OMIM:619472, 1/7)
